# blastula embryo Ce

Organism: Caenorhabditis elegans
Source: WormBase development annotations

0-100min after first cleavage at 20 Centigrade. Proliferate from 1 cell to 28 cells. From first cleavage till the start of gastrulation.

Genes expressed at this stage (57):
- apx-1 (Anterior pharynx in excess protein 1;Delta-like protein;EGF-like domain-containing protein): WBPaper00002479
- arx-5 (putative actin-related protein 2/3 complex subunit 3): WBPaper00035433
- baz-2 (Bromodomain adjacent to zinc finger domain protein 2): WBPaper00003499
- cbp-1 (Protein cbp-1): WBPaper00003050
- cdc-25.1 (M-phase inducer phosphatase cdc-25.1): WBPaper00003402
- cec-1 (Chromo domain-containing protein cec-1): WBPaper00002566
- ceh-13 (Homeobox protein ceh-13): WBPaper00002941
- ceh-39 (Homeobox protein ceh-39): WBPaper00030931
- csn-5 (COP9 signalosome complex subunit 5): WBPaper00005914
- dhc-1 (Dynein heavy chain, cytoplasmic): WBPaper00003704
- dsh-2 (DiSHevelled related): WBPaper00024624; WBPaper00026633
- dyrb-1 (Dynein light chain roadblock): WBPaper00037907
- ego-1 (RNA-directed RNA polymerase): WBPaper00025208
- end-1 (GATA-type domain-containing protein): WBPaper00002939
- fkh-3 (Forkhead box protein fkh-3): WBPaper00005730
- fkh-4 (Forkhead box protein fkh-4): WBPaper00005730
- fkh-5 (Putative forkhead-related transcription factor fkh-5): WBPaper00005730
- gfi-3 (Protein gfi-3): WBPaper00037671
- gld-1 (Female germline-specific tumor suppressor gld-1): WBPaper00002610
- gld-2 (Poly(A) RNA polymerase gld-2;polynucleotide adenylyltransferase): WBPaper00005437
- gld-3 (Defective in germ line development protein 3): WBPaper00005566
- glp-1 (glp-1/Notch intracellular domain): WBPaper00001180; WBPaper00001941
- gpa-16 (Guanine nucleotide-binding protein alpha-16 subunit): WBPaper00005822
- hbl-1 (C2H2-type domain-containing protein;Hunchback-like protein): WBPaper00003392
- him-17 (High Incidence of Males (increased X chromosome loss)): WBPaper00024355
- klp-15 (Kinesin motor domain-containing protein): WBPaper00025098
- klp-16 (Kinesin motor domain-containing protein): WBPaper00025098
- lat-1 (Latrophilin-like protein 1): WBPaper00035406
- lin-12 (lin-12/Notch intracellular domain): WBPaper00001180
- lir-2 (C2H2-type domain-containing protein): WBPaper00003532
- lit-1 (Serine/threonine kinase NLK): WBPaper00006460
- med-1 (GATA-type domain-containing protein): WBPaper00028492
- med-2 (GATA-type domain-containing protein): WBPaper00028492
- mes-1 (Protein mes-1): WBPaper00004323
- mex-1 (C3H1-type domain-containing protein): WBPaper00002661
- mex-3 (Growth-regulating factor;K Homology domain-containing protein): WBPaper00002922
- nhr-23 (Nuclear hormone receptor family member nhr-23): WBPaper00003081
- nlp-11 (Neuropeptide-like peptide 11): WBPaper00004975
- ooc-5 (Torsin-like protein): WBPaper00005005
- pal-1 (Homeobox protein pal-1): WBPaper00002573
- par-1 (Serine/threonine-protein kinase par-1): WBPaper00002189
- par-2 (RING-type domain-containing protein): WBPaper00002581; WBPaper00005115
- par-3 (PDZ domain-containing protein;Partitioning defective protein 3): WBPaper00005115
- par-6 (Partitioning defective protein 6): WBPaper00003385; WBPaper00005115
- pfd-3 (putative prefoldin subunit 3): WBPaper00005716
- pie-1 (Pharynx and intestine in excess protein 1): WBPaper00002527; WBPaper00003175; WBPaper00004304
- pkc-3 (Protein kinase C-like 3): WBPaper00003228
- pos-1 (RNA-binding protein pos-1): WBPaper00003382
- rme-2 (EGF-like domain-containing protein): WBPaper00024412
- skn-1 (BZIP domain-containing protein;Protein skinhead-1): WBPaper00001785
- spn-4 (RRM domain-containing protein): WBPaper00005822
- such-1 (Suppressor of spindle checkpoint defect 1): WBPaper00037671
- syx-4 (Putative syntaxin-4): WBPaper00003608
- tbx-8 (T-box transcription factor tbx-8): WBPaper00006477
- tbx-9 (T-box transcription factor tbx-9): WBPaper00006477
- unc-32 (V-type proton ATPase 116 kDa subunit a 1): WBPaper00002318; WBPaper00004601
- unc-62 (Homeobox protein unc-62): WBPaper00005629

Genes expressed at this stage: WBPaper00002044 (4):
- cul-1 (Cullin-1)
- pes-10 (Patterned expression site protein 10)
- nhr-2 (Nuclear hormone receptor family member nhr-2)
- cey-2 (CSD domain-containing protein)

Genes expressed at this stage: WBPaper00024645 (10):
sdz-4, sdz-1, sdz-23, sdz-36, sdz-26, nit-1, sdz-38, sdz-33, sdz-31, tbx-35

Genes expressed at this stage: WBPaper00029055 (4):
dmd-5, hmg-6, tbx-38, zip-7

Further genes annotated to more specific terms (34):
ani-1, atx-2, cah-1, cah-2, cah-3, cah-4, cah-5, cah-6, cdc-25.3, cyb-3, dnc-1, egl-27, end-3, hcp-1, hlh-3, hmr-1, meg-3, mex-6, mom-2, neg-1, nmy-2, nos-2, oma-1, oma-2, ooc-3,
pcmd-1, pod-1, ref-1, rhgf-2, sas-7, sdn-1, set-13, tth-1, unc-59

Identifier: WBls:0000005
Parent terms: is a C. elegans life stage occurring during blastula embryo; part of proliferating embryo Ce
Child terms with annotated genes: 1-cell embryo Ce (22); 2-cell embryo Ce (21); 4-cell embryo Ce (22); 8-cell embryo Ce (3); 14-cell embryo Ce (1); 24-cell embryo Ce (1); 75 min post first-cleavage Ce (1); 76 min post first-cleavage Ce (1); 77 min post first-cleavage Ce (1); 78 min post first-cleavage Ce (1); 79 min post first-cleavage Ce (1); 80 min post first-cleavage Ce (2); 81 min post first-cleavage Ce (1); 82 min post first-cleavage Ce (1); 83 min post first-cleavage Ce (1); 84 min post first-cleavage Ce (1); 85 min post first-cleavage Ce (1); 86 min post first-cleavage Ce (1); 87 min post first-cleavage Ce (1); 88 min post first-cleavage Ce (2); 89 min post first-cleavage Ce (2); 90 min post first-cleavage Ce (2); 91 min post first-cleavage Ce (2); 92 min post first-cleavage Ce (2); 93 min post first-cleavage Ce (2); 94 min post first-cleavage Ce (2); 95 min post first-cleavage Ce (2); 96 min post first-cleavage Ce (3); 97 min post first-cleavage Ce (3); 98 min post first-cleavage Ce (3); 99 min post first-cleavage Ce (4); 100 min post first-cleavage Ce (4)
